Kidney_Wu06_19genes
Homo sapiens, GeneSigDB

TABLE 3. The top increased genes in the glomeruli of ORG patients compared with controls ( >2-fold; P < 0.01) 1 The ratio of average expression level (normalized data) in glomeruli derived from the patients compared with that from the controls.

Tissue: Kidney
Study organism: Human
Platform: affy_U133A
Source paper: PMID 16210374, Table31

Genes (18):
- CD99 (CD99 molecule (Xg blood group))
- LDLR (low density lipoprotein receptor)
- CD44 (CD44 molecule (IN blood group))
- INSIG1 (insulin induced gene 1)
- IL6ST (interleukin 6 cytokine family signal transducer)
- NFRKB (nuclear factor related to kappaB binding protein)
- SREBF1 (sterol regulatory element binding transcription factor 1)
- LEPR (leptin receptor)
- ACSL1 (acyl-CoA synthetase long chain family member 1)
- TNF (tumor necrosis factor)
- LTBP2 (latent transforming growth factor beta binding protein 2)
- CSF2 (colony stimulating factor 2)
- VEGFA (vascular endothelial growth factor A)
- IGF1 (insulin like growth factor 1)
- FABP3 (fatty acid binding protein 3)
- LAMC1 (laminin subunit gamma 1)
- TNFRSF1A (TNF receptor superfamily member 1A)
- STARD3 (StAR related lipid transfer domain containing 3)
